DYNLRB2 (Homo sapiens): relations recorded in curated interaction databases

DYNLRB2 interacts with APP (BioGRID) [PMID 21832049]; BCAR1 (BioGRID) [PMID 33001583]; DYNC1I2 (BioGRID) [PMID 26344197]; DYNC2I1 (IntAct/BioGRID) [PMID 27173435]; DYNC2I2 (IntAct/BioGRID) [PMID 27173435]; DYNLT1 (IntAct/BioGRID) [PMID 27173435]; DYNLT2B (IntAct/BioGRID) [PMID 27173435]; GTF2H2 (BioGRID) [PMID 27173435]; GTF2H2C (IntAct/BioGRID) [PMID 27173435]; GTF2H2C_2 (IntAct/BioGRID) [PMID 27173435]; KIF7 (IntAct/BioGRID) [PMID 27173435]; MYH9 (IntAct/BioGRID) [PMID 30021884]; PAFAH1B1 (IntAct/BioGRID) [PMID 27173435]; PLEKHA4 (BioGRID) [PMID 31091453]; TRIM67 (BioGRID) [PMID 36215168].
DYNLRB2 is in a complex with DYNC2H1 (CORUM) [PMID 25205765]; DYNC2I1 (CORUM) [PMID 25205765]; DYNC2I2 (CORUM) [PMID 25205765]; DYNC2LI1 (CORUM) [PMID 25205765]; DYNLL1 (CORUM) [PMID 25205765]; DYNLL2 (CORUM) [PMID 25205765]; DYNLRB1 (CORUM) [PMID 25205765]; DYNLT1 (CORUM) [PMID 25205765]; DYNLT2B (CORUM) [PMID 25205765]; DYNLT3 (CORUM) [PMID 25205765]; NUDCD3 (CORUM) [PMID 25205765].